# galactoside binding

Organism: Canis lupus familiaris
Source: Gene Ontology annotations
Aspect: molecular function
Evidence codes: IBA biological aspect of ancestor; IEA electronic annotation

Binding to a glycoside in which the sugar group is galactose.

Genes annotated directly (2):
- LGALS2 (galectin 2): enables, IBA
- LGALS9 (galectin 9): enables, IBA; IEA

Identifier: GO:0016936
Parent terms: is a carbohydrate derivative binding
